GO Biological Process Annotations 2023
Organism: Homo sapiens
Source: Harmonizome
curated annotations of genes with biological processes

## post-embryonic eye morphogenesis
The process, occurring after embryonic development, by which the anatomical structures of the eye are generated and organized. The eye is the organ of sight. (Gene Ontology, GO_0048050)
Genes: EFEMP1, FBN1, MFAP2

## negative regulation of synapse assembly
Any process that stops, prevents, or reduces the frequency, rate or extent of synapse assembly, the aggregation, arrangement and bonding together of a set of components to form a synapse. (Gene Ontology, GO_0051964)
Genes: CBLN1, ROBO2, SLIT1, TLR2

## actin modification
Covalent modification of an actin molecule. (Gene Ontology, GO_0030047)
Genes: NAA80, SETD3, TRIOBP

## olfactory behavior
The behavior of an organism in response to an odor. (Gene Ontology, GO_0042048)
Genes: ADCY3, CFAP69

## respiratory chain complex II assembly
The aggregation, arrangement and bonding together of a set of components to form respiratory chain complex II. (Gene Ontology, GO_0034552)
Genes: SDHAF1, SDHAF2, SDHAF3, SDHAF4

## nuclear polyadenylation-dependent antisense transcript catabolic process
Genes: EXOSC10

## MHC protein complex assembly
The aggregation, arrangement and bonding together of a set of components to form an MHC protein complex. (Gene Ontology, GO_0002396)
Genes: HLA-DMB, TAPBP, TAPBPL

## box C/D RNA processing
Any process involved in the conversion of a primary box C/D type small nucleolar RNA (snoRNA) transcript into a mature box C/D snoRNA. (Gene Ontology, GO_0034963)
Genes: FBL, FBLL1, LARP7

## miRNA transcription
Genes: DDX5

## mitochondrial RNA catabolic process
The chemical reactions and pathways resulting in the breakdown of RNA transcribed from the mitochondrial genome and occurring in the mitochondrion. (Gene Ontology, GO_0000957)
Genes: PDE12, PNPT1, SUPV3L1

## negative regulation of pre-miRNA processing
Any process that stops, prevents or reduces the frequency, rate or extent of pre-microRNA processing. (Gene Ontology, GO_2000632)
Genes: BCDIN3D, HOXB-AS3, LIN28A, LIN28B

## presynaptic active zone assembly
Genes: BSN, PCLO

## signal complex assembly
The aggregation, arrangement and bonding together of a set of components to form a complex capable of relaying a signal within a cell. (Gene Ontology, GO_0007172)
Genes: CD3E, MAPK8IP2, NCK1, NCK2, PXN, SRC

## regulation of mediator complex assembly
Any process that modulates the frequency, rate or extent of mediator complex assembly. (Gene Ontology, GO_2001176)
Genes: MED9

## polyadenylation-dependent mRNA catabolic process
The chemical reactions and pathways resulting in the breakdown of a messenger RNA (mRNA) molecule, initiated by the enzymatic addition of a sequence of adenylyl residues (polyadenylation) at the 3' end the target mRNA. (Gene Ontology, GO_0071047)
Genes: EXOSC7, EXOSC8, EXOSC9, PNPT1

## fucose metabolic process
The chemical reactions and pathways involving fucose, or 6-deoxygalactose, which has two enantiomers, D-fucose and L-fucose. (Gene Ontology, GO_0006004)
Genes: FPGT, FUCA1, FUCA2, FUOM

## trehalose metabolic process
The chemical reactions and pathways involving trehalose, a disaccharide isomeric with sucrose and obtained from certain lichens and fungi. (Gene Ontology, GO_0005991)
Genes: BRAF, TREH

## negative regulation of RNA binding
Genes: GEMIN2

## galactose catabolic process
The chemical reactions and pathways resulting in the breakdown of galactose, the aldohexose galacto-hexose. (Gene Ontology, GO_0019388)
Genes: GALE, GALK1, GALM, GALT

## positive regulation of pre-miRNA processing
Genes: DGCR8, TRUB1

## olfactory placode morphogenesis
Genes: PROX1, SIX4

## snRNA transport
The directed movement of snRNA, small nuclear ribonucleic acid, into, out of or within a cell, or between cells, by means of some agent such as a transporter or pore. (Gene Ontology, GO_0051030)
Genes: NCBP1, NCBP2, NCBP3, PHAX, RAN

## U5 snRNA 3'-end processing
Genes: EXOSC7, EXOSC8, EXOSC9

## protein-RNA complex organization
Any process in which macromolecules aggregate, disaggregate, or are modified, resulting in the formation, disassembly, or alteration of a ribonucleoprotein complex. (Gene Ontology, GO_0071826)
Genes: RPL38, SHQ1

## lactate biosynthetic process
The chemical reactions and pathways resulting in the formation of lactate, the anion of lactic acid. (Gene Ontology, GO_0019249)
Genes: PARK7, PER2

## mitochondrial nucleoid organization
Genes: CHCHD10

## messenger ribonucleoprotein complex assembly
Genes: CPSF6, CPSF7, NUDT21

## response to selenium ion
Any process that results in a change in state or activity of a cell or an organism (in terms of movement, secretion, enzyme production, gene expression, etc.) as a result of a stimulus from selenium ion. (Gene Ontology, GO_0010269)
Genes: GPX1, SELENOW, SELENOV

## actin filament bundle distribution
Genes: SHTN1

## negative regulation of mesoderm development
Any process that stops, prevents or reduces the frequency, rate or extent of mesoderm development. (Gene Ontology, GO_2000381)
Genes: CER1, RPS6KA6

